Organism: Sus scrofa
Source: TISSUES (Jensen lab), experiments channel; confidence from 1 to 5 (part 1 of 3)
Aspect: BrendaTissueOBO

Genes annotated directly: confidence 0, Array (3280):
A0A286ZS45_PIG, A0A286ZW56_PIG, A0A287AG00_PIG, A0A287AP59_PIG, A0A287AX26_PIG, A0A287B6B5_PIG, A0A287B6P1_PIG, A0A287BKK9_PIG, A0A287BQ31_PIG, A0A5G2QDV5_PIG, A0A5G2QE41_PIG, A0A5G2QG23_PIG, A0A5G2QGQ9_PIG, A0A5G2QIM0_PIG, A0A5G2QK97_PIG, A0A5G2QKY7_PIG, A0A5G2QZ01_PIG, A0A5G2QZE0_PIG, A0A5G2RFA1_PIG, A0A5G2RGZ8_PIG, A0A5G2RNA6_PIG, A1BG, AARS2, ABCA1, ABCA7,
ABCA9, ABCB1, ABCB6, ABCC1, ABCC10, ABCF1, ABCG5, ABHD1, ABHD10, ABHD11, ABHD14A, ABHD17C, ABHD4, ABHD5, ABL1, ABT1, ABTB1, ACAA2, ACAD10, ACAD11, ACAD9, ACADL, ACADS, ACAN, ACAP3,
ACAT1, ACBD6, ACE, ACE2, ACER2, ACKR3, ACOT13, ACOT8, ACOT9, ACSF2, ACSS2, ACTL6A, ACTR6, ACVR1C, ACVRL1, ACYP1, ADAM12, ADAM15, ADAM8, ADAMTS15, ADAMTS19, ADAMTS3, ADAMTS4, ADAMTS5, ADAMTS6,
ADAMTS8, ADAMTS9, ADAMTSL4, ADAP2, ADAT1, ADAT2, ADCK1, ADCK2, ADCY3, ADCYAP1, ADGRA1, ADGRG5, ADGRG6, ADGRL4, ADI1, ADORA2A, ADORA3, ADPGK, ADPRM, ADPRS, ADRA1B, ADRA1D, ADRA2A, ADRA2B, ADRB1,
ADSS2, AEBP1, AEN, AFG2B, AGBL5, AGMO, AHNAK, AHSG, AIFM1, AIFM3, AK2, AK8, AKAP17B, AKIRIN2, AKR1B1, AKR7A2, AKT1S1, AKT2, ALB, ALDH16A1, ALDH1L1, ALDH3A2, ALDH4A1, ALDH9A1, ALG12,
ALG2, ALG5, ALG6, ALKBH4, ALKBH8, ALOX15B, ALOX5, ALPK1, ALPL, AMBP, AMELX, AMER1, AMIGO2, AMMECR1, ANAPC10, ANAPC11, ANAPC5, ANGEL2, ANGPT2, ANGPTL2, ANKMY2, ANKRD11, ANKRD27, ANKRD29, ANKRD33B,
ANKRD42, ANKRD49, ANKRD60, ANKS1A, ANKS3, ANKZF1, ANO3, ANO6, ANP32E, ANTKMT, ANXA4, ANXA8, AOC1, AP1AR, AP2S1, AP4E1, AP5M1, AP5S1, APAF1, APBA2, APEH, APEX2, APH1B, APLF, APOBEC3B,
APPL2, AQP5, ARFIP1, ARHGAP17, ARHGAP24, ARHGAP29, ARHGAP36, ARHGAP45, ARHGAP6, ARHGDIB, ARHGEF10L, ARHGEF15, ARHGEF16, ARHGEF40, ARID3B, ARL11, ARL3, ARL4A, ARL4D, ARL6, ARL9, ARMC2, ARMC7, ARMH4, ARPC3,
ART1, AS3MT, ASAP3, ASB3, ASB8, ASCL4, ASF1A, ASNS, ASNSD1, ASPA, ASTE1, ASXL1, ATF3, ATF5, ATG12, ATG14, ATG2A, ATG4C, ATG9B, ATIC, ATOH8, ATOSB, ATP10A, ATP10D, ATP4B,
ATP5ME, ATP6V0A4, ATP6V1B1, ATP8B1, ATXN2L, ATXN7L2, AURKA, AURKB, AXIN2, AZIN2, B3GALNT1, B3GLCT, B4GALNT2, BACC1, BACH1, BAG1, BAMBI, BANP, BAP1, BAZ1A, BBS10, BBS12, BBS7, BCAN, BCAR3,
BCCIP, BCDIN3D, BCKDHB, BCL6B, BCL7A, BCL7B, BCOR, BCORL1, BCS1L, BEND4, BET1, BFSP1, BHLHA9, BICC1, BID, BIN3, BIVM, BLMH, BLNK, BLOC1S5, BLTP2, BLVRA, BMAL2, BMI1, BMP1,
BMP2K, BMP3, BMPER, BMS1, BNC2, BNIP1, BOD1, BOK, BOLA1, BOLA3, BORCS5, BPHL, BPIFA1, BPIFB2, BRCA1, BRD7, BRMS1L, BRPF3, BSPRY, BST1, BTBD17, BTBD19, BTD, BTG1, BTG3,
BUD13, BUD23, BZW2, C11orf1, C11orf54, C11orf80, C12orf10, C12orf65, C12orf66, C14H8orf74, C14orf119, C15orf39, C16orf58, C17H20orf96, C17orf80, C19orf12, C19orf54, C1D, C1orf131, C1orf210, C1orf53, C1QC, C1QL3, C1RL, C2,
C2CD2, C2CD3, C2orf49, C2orf72, C2orf73, C2orf88, C3, C3H16orf96, C3H2orf42, C3orf18, C4A, C4H1orf52, C5H22orf23, C5orf15, C5orf22, C5orf34, C6H19orf33, C6orf62, C7orf50, C8H4orf50, C8orf34, C9, C9orf131, C9orf135, CA13,
CACNA2D2, CACNG6, CAMK1G, CAND2, CAPN3, CAPS2, CARD10, CARD19, CARMIL3, CARNMT1, CARS2, CASP10, CASP3, CASP8AP2, CASP9, CASQ2, CASR, CASS4, CASZ1, CATSPER2, CATSPERG, CAVIN2, CAVIN4, CBFA2T3, CBLN3,
CBLN4, CBX1, CBX8, CC2D1B, CCAR2, CCDC102A, CCDC107, CCDC12, CCDC120, CCDC126, CCDC137, CCDC14, CCDC148, CCDC170, CCDC191, CCDC24, CCDC30, CCDC59, CCDC60, CCDC61, CCDC66, CCDC69, CCDC71, CCDC74B, CCDC85A,
CCDC90B, CCL17, CCL19, CCL24, CCM2, CCN1, CCN3, CCN5, CCNE1, CCNJ, CCNQ, CCR10, CCRL2, CCT8L2, CD22, CD2AP, CD2BP2, CD300LG, CD34, CD36, CD37, CD38, CD3D, CD3G, CD53,
CD55, CD63, CD68, CD72, CD84, CD8A, CD93, CDC123, CDC14A, CDC25A, CDC25B, CDC34, CDC37L1, CDC40, CDC42BPB, CDC42EP4, CDCP1, CDH16, CDH23, CDH9, CDK11, CDK15, CDKAL1, CDKL1, CDKN2AIP,
CDON, CDPF1, CDR2L, CDYL, CEACAM16, CEBPA, CEBPD, CELA2, CELF1, CELF5, CELF6, CELSR3, CENPC, CENPP, CENPV, CENPW, CEP104, CEP131, CEP135, CEP170B, CEP192, CEP290, CEP57, CEP63, CEP76,
CEP78, CERT1, CES3, CFAP52, CFAP58, CFAP65, CFAP69, CFAP70, CFB, CFL2, CFP, CGNL1, CGREF1, CGRRF1, CHAC1, CHAC2, CHAD, CHADL, CHCHD4, CHCHD5, CHD1, CHD1L, CHD7, CHMP1A, CHMP6,
CHODL, CHPF, CHRDL2, CHRNA3, CHRNA9, CHST12, CIB1, CIBAR1, CIDEA, CIDEB, CIDEC, CIITA, CINP, CISD3, CISH, CITED4, CLASRP, CLCC1, CLCN5, CLDN17, CLDN23, CLDN3, CLDN4, CLEC11A, CLEC14A,
CLEC18, CLEC19A, CLEC2D, CLEC3B, CLEC7A, CLIC5, CLK1, CLK3, CLMB, CLPTM1L, CLVS1, CLYBL, CMKLR1, CMPK2, CMTM6, CMTR2, CNDP1, CNKSR3, CNMD, CNOT10, CNOT6, CNPY2, CNPY3, CNTN3, CNTN6,
COA4, COG2, COG5, COL13A1, COL19A1, COL25A1, COL3A1, COL4A4, COL4A6, COL5A2, COL8A1, COL8A2, COL9A2, COLGALT2, COMMD2, COMMD6, COMMD8, COMTD1, COP1, COPS9, COPZ2, COQ8A, CORO1A, COX10, COX17,
COX18, COX7C, CP, CPA6, CPEB1, CPED1, CPLANE2, CPOX, CPSF2, CPSF4, CPVL, CPXM2, CRACDL, CRACR2A, CREB3L4, CREG2, CRISPLD1, CRISPLD2, CRLS1, CRNN, CRTAP, CRTC2, CRTC3, CRYL1, CRYZ,
CSF1, CSF2, CSF3R, CSGALNACT1, CSK, CSMD3, CSNK1G1, CSPG4, CSPP1, CSRNP1, CSTF2, CTBP2, CTDP1, CTF1, CTNNA3, CTNNBL1, CTNS, CTPS1, CTRB2, CTRL, CTSC, CTSO, CTSS, CTSZ, CUEDC1,
CUL4B, CUL5, CUL7, CWC15, CWC22, CXCL16, CXCR4, CXorf38, CXXC1, CXXC5, CYB561D1, CYB5A, CYB5D2, CYB5R3, CYBC1, CYP21A1, CYP26A1, CYP27A1, CYP2D6, CYP2J34, CYP3A22, CYP4V2, CYP7B1, CYREN, CYSRT1,
DACH1, DACT1, DAGLB, DALRD3, DAP3, DAPK1, DARS1, DARS2, DAZAP1, DBNDD1, DBNL, DCAF10, DCAF12, DCAF13, DCHS1, DCHS2, DCLRE1A, DCP1B, DCPH1, DCPS, DCTN6, DDIT4L, DDRGK1, DDX20, DDX23,
DDX31, DDX4, DDX42, DDX47, DDX51, DDX52, DDX55, DDX56, DDX60, DECR2, DEK, DENND2A, DENND2D, DENND4B, DENR, DERL3, DES, DET1, DFFA, DFFB, DGAT1, DGKZ, DHCR7, DHFR, DHRS4,
DHX29, DHX36, DHX40, DHX8, DIAPH3, DIPK2A, DIPK2B, DIS3L, DIS3L2, DLEC1, DLEU7, DLX1, DLX2, DMAP1, DMRTA2, DMRTB1, DMXL1, DNAAF5, DNAAF8, DNAH12, DNAH9, DNAJB14, DNAJC12, DNAJC17, DNAJC2,
DNAJC21, DNAJC28, DNASE1, DNASE1L1, DNHD1, DNMT3B, DNPEP, DNTTIP1, DOCK5, DOK1, DOLK, DOLPP1, DONSON, DOP1B, DPEP1, DPF1, DPF2, DPF3, DPM2, DPP3, DPP4, DPY19L4, DPYD, DPYSL4, DRAXIN,
DRC2, DRD2, DSCAML1, DSG1, DSPP, DTWD1, DTX1, DTX4, DUOX1, DUOX2, DUS1L, DUSP13B, DUSP15, DUSP19, DUSP2, DUSP26, DUSP28, DUSP4, DUSP5, DVL1, DYM, DYNC1I2, DYNC2I1, DYRK1B, DYRK2,
DYRK3, E2F3, E2F5, E2F6, E4F1, EAF2, EBF4, ECD, ECE1, ECHDC3, ECHS1, ECM1, EDA, EDAR, EDEM2, EDNRA, EED, EEF1AKMT3, EEF1D, EEF1E1, EEF2K, EEF2KMT, EFCAB6, EFL1, EFNA1,
EFNA5, EFNB2, EFS, EGFLAM, EGFR, EGLN2, EGR2, EGR4, EHD4, EIF1AD, EIF2AK3, EIF2B3, EIF2D, EIF3D, EIF3E, EIF3M, EIF4E2, EIF5B, EIPR1, ELAC1, ELF1, ELF4, ELL, ELMOD2, ELMOD3,
ELN, ELOVL1, EMC8, EMC9, EMCN, EMID1, EMILIN3, EML2, EML3, EML5, EMP3, EMX1, ENG, ENGASE, ENO4, ENOSF1, ENOX2, ENTR1, ENTREP1, ENTREP3, EOGT, EPHA8, EPHB6, EPHX4, ERBB3,
ERCC4, ERCC6, ERI2, ERICH1, ERICH3, ESAM, ESPNL, ESYT1, ETV1, ETV3, EVI2A, EVI2B, EVI5L, EXD3, EXOG, EXOSC1, EXOSC2, EXOSC3, EXOSC8, EXPH5, EZH1, EZR, F10, F12, F1RF63_PIG,
F1RI37_PIG, F1RXJ3_PIG, F1RXJ8_PIG, F1RYH2_PIG, F1S1H9_PIG, F1S7L1_PIG, F1S975_PIG, F1SF13_PIG, F1SSK4_PIG, F1SUX2_PIG, FAAH, FABP7, FAH, FAM110B, FAM114A2, FAM131B, FAM131C, FAM135B, FAM149B1, FAM170B, FAM177B, FAM178B, FAM181B, FAM184A, FAM193A,
FAM216A, FAM217B, FAM221B, FAM222B, FAM3A, FAM3B, FAM53C, FAM78A, FAM89A, FANCG, FAP, FASTKD1, FAXDC2, FBLN1, FBLN2, FBLN5, FBP1, FBXL18, FBXL6, FBXO17, FBXO22, FBXO25, FBXO31, FBXO4, FBXO40,
FBXO48, FBXW8, FCGBP, FCN1, FCSK, FDPS, FDXACB1, FECH, FEN1, FEZ2, FFAR4, FGD3, FGD5, FGF21, FGF23, FGF8, FGFR1, FGFR3, FGG, FGR, FHDC1, FHIP1B, FHIP2B, FHL2, FHL3,
FIBIN, FIGLA, FIGN, FILIP1, FKBP14, FKBP3, FKBP5, FKRP, FLAD1, FLOT2, FLYWCH1, FMO5, FN3KRP, FNDC3B, FNDC9, FNTB, FOS, FOXA2, FOXB1, FOXD4, FOXE3, FOXF2, FOXI2, FOXJ1, FOXRED2,
FRG1, FRMD1, FRMD3, FRMD8, FRMPD1, FRS3, FRZB, FTH1, FTSJ1, FUBP3, FUCA2, FUOM, FUT1, FXN, FXYD3, FXYD5, FZD10, FZD6, FZD7, G2E3, G6PC3, GABRA5, GABRB1, GADD45B, GADD45G,
GALE, GALK1, GALM, GALNS, GALNT14, GALNT16, GALNT7, GALNTL5, GALP, GAREM1, GAREM2, GARIN1A, GARIN5A, GAS2L3, GAS6, GASK1A, GATA5, GATB, GBE1, GBP2, GC, GCC1, GCC2, GCKR, GDF10,
GDF11, GDPD2, GEMIN2, GFER, GFM1, GFRA4, GGA2, GGCX, GGH, GGNBP2, GGPS1, GGT5, GHR, GHRHR, GIGYF1, GIGYF2, GINM1, GJB1, GJD2, GK5, GLA, GLCE, GLDC, GLI1, GLI2,
GLI4, GLIPR1, GLIPR2, GLRX3, GM2A, GMDS, GMNN, GMPS, GNB3, GNG13, GNL3, GNPAT, GNPDA2, GOLGA2, GOLGB1, GOLT1B, GON4L, GON7, GOPC, GORAB, GP2, GPAT3, GPATCH1, GPATCH2, GPATCH4,
GPC3, GPD1L, GPN1, GPR108, GPR173, GPR63, GPRC5C, GPSM3, GPT, GRAMD2A, GRAP2, GRB10, GRB14, GREM1, GRHL2, GRHPR, GRIK4, GRIP1, GRIP2, GRK4, GRK5, GRK7, GRM2, GRM4, GRP,
GRPR, GSDME, GSE1, GSKIP, GSPT2, GSS, GSTCD, GSTK1, GSTM3, GSTZ1, GTF2H2C, GTF2H3, GTF3A, GTF3C1, GTF3C5, GTPBP10, GUCY2D, GUF1, GULP1, GUSB, GYPC, GZMB, GZMM, H2AC12, H2AC20,
HACL1, HAGH, HAMP, HAND1, HAND2, HAS1, HAT1, HAUS7, HAVCR1, HAX1, HCLS1, HCN1, HCN4, HCRTR1, HEATR1, HEATR5A, HEBP2, HECA, HELB, HELLS, HEMK1, HERC6, HES6, HEXIM1, HEXIM2,
HEY1, HEY2, HEYL, HFM1, HHEX, HHIPL1, HHIPL2, HIBCH, HINT3, HIRIP3, HMBS, HMCES, HMGB3, HMGCL, HMGXB3, HMOX1, HMX1, HMX2, HMX3, HNF1A, HNF1B, HNMT, HNRNPH3, HOXA4, HOXB2,
HOXB3, HOXB4, HOXB5, HOXB6, HOXC13, HP, HPGD, HPS1, HPS5, HS1BP3, HS3ST2, HS3ST3A1, HS3ST5, HSD11B1L, HSD17B1, HSD17B7, HSD3B1, HSDL2, HSF1, HSPA14, HSPBAP1, HSPBP1, HSPG2, HTT, HYCC1,
HYKK, HYPK, I3L7K4_PIG, I3LA07_PIG, I3LN83_PIG, I3LND9_PIG, ICE2, ICMT, IER3IP1, IFFO1, IFFO2, IFI35, IFIT2, IFNAR2, IFRD2, IFT38, IFT43, IFT54, IFT56, IFT88, IGF2BP1, IGF2BP2, IGFALS, IGFBP2, IGFBP4,
IGFBP6, IGSF9, IGSF9B, IHH, IKBIP, IKBKB, IKBKE, IL10RA, IL13RA1, IL17RD, IL18BP, IL18R1, IL1R1, IL1RAPL2, IL21R, IL25, IL33, IL34, IL4R, ILDR1, ILF3, ILKAP, IMMP2L, IMP3, IMP4,
INF2, ING1, INIP, INKA2, INO80E, INPP1, INPP4B, INPP5B, INPP5D, INS, INSYN1, INSYN2A, INTS1, INTS11, INTS2, INTS4, INTS5, INTS6L, INTS7, INTS8, IPO8, IQGAP1, IRAG2, IRAK1BP1, IRF2BP1,
IRF9, IRGQ, ISG20L2, ISM2, ITFG2, ITGA2, ITGA9, ITGB1, ITGB2, ITGB5, ITIH2, ITIH4, ITM2A, ITPKC, ITPR3, ITPRIP, IVL, IYD, IZUMO1, IZUMO2, JADE1, JADE3, JAG1, JAK2, JAKMIP1,
JCHAIN, JMJD6, JMY, JPH1, JPH3, JUNB, JUP, K7GRN6_PIG, K7GSB8_PIG, KANSL2, KASH5, KAT8, KATNA1, KATNB1, KAZN, KBTBD11, KBTBD3, KBTBD8, KCNB2, KCNC4, KCNG1, KCNG2, KCNH2, KCNH3, KCNH4,
KCNJ13, KCNK10, KCNK12, KCNK15, KCNK17, KCNMB1, KCNMB2, KCNMB3, KCNN4, KCNQ4, KCNT1, KCP, KCTD10, KCTD11, KCTD12, KCTD20, KCTD5, KCTD6, KCTD7, KCTD9, KDELR1, KDM1B, KDM3A, KDM6B, KDM8,
KHK, KHNYN, KIAA0319, KIAA0513, KIAA0586, KIAA2012, KIAA2013, KIF17, KIF1C, KIF24, KIF26B, KIF2C, KIF7, KIFC3, KITLG, KLF1, KLHDC2, KLHDC4, KLHDC7B, KLHDC8A, KLHDC9, KLHL1, KLHL12, KLHL14, KLHL20,
KLHL23, KLHL25, KLHL29, KLHL35, KLHL8, KMO, KMT2B, KMT5A, KPNA5, KRIT1, KRT10, KRT15, KRT18, KRT25, KRT75, KRT8, KRTCAP3, KSR1, KTI12, KTN1, KYAT1, L2HGDH, L3MBTL2, L3MBTL3, LACC1,
LAMA1, LAMA3, LAMB2, LAMC3, LAMP1, LAMTOR2, LAPTM5, LBP, LCN6, LCORL, LCP1, LDB3, LDLRAD1, LDLRAD2, LDLRAD4, LEMD2, LEPROT, LEPROTL1, LETM1, LETM2, LFNG, LGALS1, LHFPL1, LHFPL7, LHX6,
LIF, LIG4, LIMD2, LIMS2, LIN7B, LINS1, LIPE, LLPH, LMBR1L, LMF2, LMLN, LMNB2, LMTK1, LNPK, LNX2, LOC100124654, LOC100152206, LOC100152710, LOC100152940, LOC100153093, LOC100153094, LOC100153240, LOC100153340, LOC100153366, LOC100153925,
LOC100154042, LOC100154182, LOC100154757, LOC100154782, LOC100154979, LOC100155138, LOC100155572, LOC100155738, LOC100156062, LOC100156664, LOC100156766, LOC100157785, LOC100157955, LOC100157987, LOC100158011, LOC100510975, LOC100512174, LOC100512210, LOC100512926, LOC100513259, LOC100513362, LOC100513517, LOC100513741, LOC100513868, LOC100513889,
LOC100514009, LOC100514282, LOC100514860, LOC100515551, LOC100515643, LOC100515837, LOC100516084, LOC100516891, LOC100517649, LOC100518330, LOC100519473, LOC100520042, LOC100520992, LOC100521140, LOC100521562, LOC100522080, LOC100522130, LOC100522225, LOC100522401, LOC100522887, LOC100523624, LOC100524737, LOC100524794, LOC100524855, LOC100524873,
LOC100525318, LOC100621521, LOC100622424, LOC100622780, LOC100623255, LOC100623999, LOC100624086, LOC100624131, LOC100625134, LOC100625810, LOC100626318, LOC100627167, LOC100736569, LOC100736710, LOC100737113, LOC100737912, LOC100738412, LOC100738739, LOC102158088, LOC102164650, LOC102165149, LOC106504189, LOC110255217, LOC110255360, LOC110256581,
LOC110257935, LOC110258087, LOC110258131, LOC110258642, LOC110259001, LOC110259080, LOC110259162, LOC110259265, LOC396787, LOC641352, LONRF1, LONRF2, LOXL2, LOXL4, LPAR4, LPCAT1, LPP, LRATD1, LRFN1, LRFN2, LRFN3, LRIF1, LRIG3, LRIT2, LRP10,
LRP2, LRP3, LRP8, LRR1, LRRC1, LRRC24, LRRC32, LRRC39, LRRC3C, LRRC45, LRRC73, LRRC8C, LRRFIP2, LRRK1, LRSAM1, LRWD1, LSM11, LSM14A, LSM3, LSR, LTBP1, LTV1, LUC7L, LY6H, LY75,
LYN, LYPLA2, LYRM1, LYVE1, LZIC, LZTS3, MACO1, MACROH2A2, MAD2L1, MAFF, MAFK, MAGEB18, MAGEH1, MAGEL2, MAGOHB, MAIP1, MAL, MAMDC4, MAN1A1, MAN1C1, MAN2C1, MAP2K5, MAP2K6, MAP3K1, MAP3K20,
MAP3K21, MAPKAPK2, MAPKAPK3, MAPT, MARVELD2, MARVELD3, MAS1, MAST2, MAST4, MATCAP2, MATN2, MAU2, MB21D2, MBD1, MBD6, MBLAC2, MC3R, MCAM, MCEE, MCF2L2, MCHR1, MCM8, MCRIP2, MCRS1, MCUR1,
MDC1, MDFI, MDM4, ME2, MECOM, MED10, MED25, MED4, MED7, MEGF11, MEGF8, MEIS2, MEOX1, MEOX2, MEPCE, MESP1, MEST, MET, METAP1D, METRNL, METTL1, METTL21A, METTL22, METTL24, METTL25B,
METTL2A, METTL4, METTL6, MFSD2A, MGAT4C, MGME1, MGP, MIB2, MICALL1, MICALL2, MID1IP1, MID2, MIER1, MIGA2, MIMS2, MINAR1, MINDY1, MINDY4, MIR107, MIR124A-2, MIR1285, MIR130B, MIR133B, MIR146B, MIR149,
MIR181B-2, MIR181C, MIR187, MIR192, MIR214, MIR218-1, MIR27A, MIR30D, MIR324, MIR34A, MIR411, MIR484, MIR505, MIR9-1, MIR95, MIR99B, MIRLET7A-1, MIS18BP1, MKRN2, MLH3, MLST8, MLX, MMACHC, MMD2, MMGT1,
MMP14, MMP17, MMS22L, MN1, MNMIP1, MNX1, MOCS3, MOK, MON1A, MON1B, MORC3, MOXD1, MPHOSPH8, MPLKIP, MPP3, MPP7, MPZL3, MRC2, MRE11, MRM1, MRM3, MROH6, MRPL10, MRPL12, MRPL2,
MRPL20, MRPL22, MRPL28, MRPL46, MRPL50, MRPL52, MRPS11, MRPS17, MRPS27, MRPS30, MRPS31, MRPS34, MRPS35, MRPS7, MRS2, MSANTD2, MSANTD4, MSC, MSI1, MSRB2, MSRB3, MST1R, MSX1, MT1A, MTARC2,
MTCL1, MTCP1, MTERF1, MTERF2, MTFMT, MTFP1, MTFR1, MTG1, MTIF2, MTM1, MTMR14, MTRR, MTX1, MVB12B, MVK, MX2, MXD4, MYBBP1A, MYBL1, MYBPC2, MYCL, MYCN, MYCT1, MYD88, MYH1,
MYH14, MYH7, MYL1, MYLIP, MYLK, MYO18B, MYO1B, MYO1G, MYPOP, N4BP2, N4BP2L2, NAA16, NAA30, NAA38, NAAA, NAALADL2, NACAD, NAF1, NAGA, NAGK, NAGPA, NALF2, NANOG, NANOS1, NARF,
NARS2, NCAPD2, NCAPD3, NCCRP1, NCF1, NCKAP1L, NCMAP, NDC1, NDOR1, NDUFA1, NDUFA10, NDUFA6, NDUFAF2, NDUFAF3, NDUFAF4, NDUFAF5, NDUFAF6, NDUFAF7, NDUFB1, NDUFB11, NDUFB4, NDUFS5, NECAP2, NECTIN2, NEDD1,
NEDD4, NEDD9, NEIL1, NEK1, NEK10, NEK3, NEK6, NEK7, NELFA, NELFB, NEMP2, NEU1, NEURL1B, NEURL4, NFATC2, NFATC2IP, NFKB1, NFKBIA, NFKBIE, NFKBIZ, NFRKB, NFX1, NFXL1, NGB, NGFR,
NHEJ1, NHERF1, NHLH2, NHLRC2, NHSL3, NIBAN2, NICOL1, NIP7, NIPAL4, NIT2, NKAP, NKX1-2, NKX2-1, NKX2-4, NKX2-8, NKX3-1, NKX6-1, NLE1, NLRC5, NLRP7, NME2, NME6, NMRAL1, NMUR1, NMUR2,
NOB1, NOC4L, NOL10, NOL6, NOL8, NOP2, NOPCHAP1, NOS1AP, NOS2, NOX4, NPAT, NPFF, NPHP1, NPHP3, NPL, NPLOC4, NPR2, NPTX2, NPY5R, NR1H2, NR1I2, NR2C2AP, NR3C1, NR5A1, NR5A2,
NRF1, NRG4, NRIP1, NRIP2, NRROS, NSD1, NSD2, NSL1, NSMCE4A, NSRP1, NSUN2, NSUN4, NSUN7, NT5DC2, NT5M, NTF4, NTMT1, NTN4, NTN5, NTNG2, NTPCR, NUB1, NUBP2, NUBPL, NUDC,
NUDCD3, NUDT13, NUDT14, NUDT16, NUDT17, NUDT5, NUP107, NUP188, NUP205, NUP35, NUP54, NUP93, NUP98, NXPH2, NXT1, NXT2, NYAP2, OAS1, OASL, OAZ2, OBP2B, ODAD2, ODAD4, ODF2L, ODR4,
OFD1, OGFOD3, OGG1, OGN, OLFML2A, OLFML3, OMD, OPRK1, OPRM1, OR4K2, OR51E1, OR51E2, OR6V1, ORAI3, ORC5, ORMDL1, ORMDL2, OSBPL10, OSCAR, OSGEPL1, OSGIN2, OSMR, OSR1, OSTC, OSTF1,
OTC, OTOS, OTUD6B, OTULIN, OXCT1, OXSM, P2RX6, P2RX7, P2RY1, P3H1, P3H2, P3H3, P4HA3, PAAF1, PABPN1L, PACS1, PACSIN2, PAEP, PAFAH1B3, PAFAH2, PAG1, PAICS, PAK1IP1, PAN2, PANX1,
PAPPA, PAPPA2, PAQR4, PAQR7, PAQR9, PARD3B, PARD6B, PARD6G, PARP3, PARVB, PARVG, PBDC1, PCED1A, PCGF1, PCGF3, PCGF5, PCGF6, PCID2, PCNP, PCSK4, PCSK5, PCSK9, PCYOX1L, PDCD1LG2, PDCD7,
PDE12, PDE3A, PDE7B, PDE9A, PDGFA, PDGFRL, PDIA2, PDIA5, PDIK1L, PDLIM3, PDP2, PDRG1, PDYN, PDZD11, PDZD4, PDZRN3, PDZRN4, PEBP4, PECAM1, PEF1, PELO, PELP1, PENK, PER1, PERM1,
PERP, PEX12, PEX13, PEX2, PFDN6, PFKFB1, PFKFB4, PFKM, PGAM2, PGAM5, PGAP3, PGAP6, PGLYRP1, PGM2, PGM3, PGM5, PHACTR2, PHC1, PHETA1, PHETA2, PHF1, PHF14, PHF23, PHF8, PHKB,
PHKG2, PHTF1, PHTF2, PHYHD1, PHYKPL, PIAS4, PIBF1, PICK1, PIDD1, PIGH, PIGL, PIGQ, PIGV, PIGZ, PIH1D1, PIK3R4, PIK3R5, PIM1, PIM2, PIN1, PIPOX, PIR, PITX2, PITX3, PKD1,
PKD2L1, PKIB, PKLR, PKP1, PLA2G1B, PLA2G3, PLA2G6, PLAA, PLAAT3, PLAG1, PLCD1, PLCD3, PLCD4, PLCE1, PLCH2, PLCL2, PLCXD3, PLD2, PLD5, PLEKHA2, PLEKHG2, PLEKHG3, PLEKHG5, PLEKHH2, PLK3,
PLOD3, PLPP2, PLPP6, PLPP7, PLPPR2, PLS1, PLSCR4, PLXNB1, PM20D2, PML, PMM1, PMS1, PMS2, PNO1, PNPLA2, PNPLA4, PNPO, POC1B, POFUT2, POGLUT1, POLD2, POLD3, POLE3, POLG, POLI,
POLL, POLR1A, POLR1B, POLR1D, POLR1E, POLR1F, POLR1H, POLR2J, POLR3B, POLR3C, POLR3E, POLR3F, POLR3GL, POP4, POPDC2, POPDC3, POU2AF1, POU6F2, PPARA, PPARG, PPEF1, PPFIA4, PPFIBP2, PPID, PPIH,
PPIL1, PPL, PPM1G, PPM1J, PPM1M, PPOX, PPP1R10, PPP1R13L, PPP1R14A, PPP1R1A, PPP1R26, PPP1R35, PPP1R3D, PPP1R8, PPP2R2B, PPP2R5A, PPP2R5B, PPP2R5D, PPP4R4, PPP5C, PPP6R2, PPP6R3, PPRC1, PPTC7, PRAP1,
PRDM1, PRDM10, PRDM12, PRDM15, PRDM5, PRDM6, PRDM8, PRDX4, PRIM1, PRIM2, PRKAB1, PRKCH, PRKCZ, PRKD2, PRKDC, PRKG1, PRKRA, PRLR, PRM1, PRMT7, PRMT9, PRND, PROX1, PRPF3, PRPF31,
PRPF39, PRPF4, PRPF40B, PRPS2, PRPSAP1, PRR15, PRR19, PRRC2B, PRRG2, PRSS16, PRSS22, PRSS23, PRSS36, PRSS56, PRXL2B, PSMA5, PSMC2, PSMC6, PSMD14, PSMD6, PSMD9, PSME2, PSMG4, PTCD2, PTCD3,
PTCRA, PTGER3, PTGES, PTGES3, PTGFRN, PTH1R, PTH2, PTPA, PTPN21, PTPN23, PTPN5, PTPN7, PTPRC, PTPRJ, PTPRN, PTPRO, PTPRU, PTRH1, PTRH2, PUS3, PUS7L, PXDN, PXYLP1, PYCR2, PYM1,
PYROXD1, PYROXD2, QPCT, QPCTL, QRFP, QRFPR, QRICH2, QSOX1, R3HDML, RAB11FIP3, RAB11FIP5, RAB19, RAB29, RAB39B, RAB3D, RAB3IP, RAB4B, RABAC1, RABGAP1L, RAC2, RAD18, RAD52, RAD54L2, RADIL, RAI2,
RALGPS2, RAMP1, RANBP17, RANBP3, RANGRF, RAP2C, RARA, RARS1, RARS2, RASA3, RASGRP3, RASIP1, RASSF10, RASSF4, RASSF5, RBKS, RBL1, RBM11, RBM12B, RBM14, RBM15B, RBM19, RBM23, RBM24, RBM27,
RBM38, RBM41, RBM42, RBM47, RBM7, RBMS1, RBMS2, RBP1, RBPMS2, RCBTB2, RCC1L, RCHY1, RCL1, RDH14, RDH5, RECK, RECQL5, RELL1, REM1, RENBP, REPIN1, REST, RET, REV1, REXO1,
REXO5, RFC1, RFC4, RFK, RFLNB, RFWD3, RGCC, RGP1, RGR, RGS10, RGS16, RGS22, RGS8, RHBDD3, RHBDF1, RHBDF2, RHBDL1, RHCE, RHOA, RHOBTB1, RHOBTB3, RHOF, RHOH, RIC1, RILPL2,
RIMKLA, RIMKLB, RIMS4, RIN3, RINL, RINT1, RIPK1, RIPK4, RIT1, RITA1, RLBP1, RLF, RMC1, RMDN3, RMP64, RNASEH1, RND1, RNF114, RNF121, RNF125, RNF144B, RNF151, RNF167, RNF180, RNF182,
RNF20, RNF214, RNF217, RNF222, RNF6, RNLS, RNPEPL1, ROBO4, ROPN1L, ROR1, RP1L1, RPA1, RPAP1, RPAP3, RPL21, RPL22, RPL26L1, RPL27A, RPL3, RPL38, RPP25L, RPRD1A, RPRML, RPS11, RPS19,
RPS23, RPS25, RPS6KA2, RPS6KA5, RPS6KA6, RPS6KL1, RPS7, RPTOR, RPUSD1, RPUSD3, RRH, RRM2, RRM2B, RRN3, RRP1B, RRP9, RRS1, RSL24D1, RSPO2, RSPO3, RTCA, RTF2, RTP1, RTRAF, RTTN,
RUBCNL, RUNDC3B, RUVBL2, RWDD1, RWDD4, RXYLT1, S100A14, S100A16, S100A6, S100PBP, S1PR3, SAE1, SAG, SALL1, SAMD14, SAMD5, SAMTOR, SANBR, SAP30L, SARNP, SART3, SASH1, SASH3, SAV1, SBK1,
SBNO2, SCAF1, SCAF11, SCARA5, SCARF2, SCART1, SCIN, SCLT1, SCML2, SCN4A, SCN4B, SCN5A, SCN7A, SCNN1A, SCNN1D, SCO1, SCO2, SCPEP1, SCRN2, SCUBE2, SCUBE3, SCYL3, SDAD1, SDCCAG8, SDF2L1,
SDR39U1, SDR42E2, SDSL, SEC14L5, SEC16B, SEC22A, SEC61A1, SEC61B, SECISBP2, SELENBP1, SELENOM, SELENOO, SELL, SEMA3D, SEMA3E, SEMA3G, SEMA4A, SEMA4C, SEMA4G, SEMA5B, SEMA6C, SENP2, SEPHS1, SEPTIN9, SERPINA3-2,
SERPINB1, SERPINB7, SERPINB9, SERPINE1, SERPINH1, SERTAD1, SERTAD3, SESN2, SETD1B, SETD6, SETDB1, SF3B6, SFI1, SFMBT1, SFSWAP, SFTA2, SGCA, SGF29, SGK2, SGK3, SH2B1, SH2D3C, SH2D6, SH3TC2, SHARPIN,
SHC1, SHE, SHPRH, SHROOM2, SHROOM3, SIGIRR, SIGLEC5, SIK1, SIPA1L2, SIRAL2, SIRT5, SIRT7, SKA3, SKOR2, SLA-DQB1, SLC10A3, SLC10A7, SLC11A1, SLC12A7, SLC12A9, SLC13A4, SLC16A12, SLC16A13, SLC16A4, SLC16A5,
SLC16A6, SLC16A9, SLC18A2, SLC19A1, SLC19A2, SLC20A2, SLC22A6, SLC24A4, SLC25A13, SLC25A14, SLC25A20, SLC25A21, SLC25A22, SLC25A24, SLC25A26, SLC25A32, SLC25A33, SLC25A40, SLC25A53, SLC26A1, SLC26A5, SLC26A6, SLC26A7, SLC27A4, SLC29A3,
SLC29A4, SLC2A11, SLC2A4, SLC2A5, SLC2A6, SLC2A7, SLC30A10, SLC30A8, SLC33A1, SLC35A1, SLC35A2, SLC35A3, SLC35B2, SLC35E4, SLC35F2, SLC35F5, SLC35F6, SLC35G2, SLC35H1, SLC36A4, SLC38A10, SLC38A12, SLC38A6, SLC39A1, SLC39A11,
SLC39A12, SLC39A6, SLC3A1, SLC43A2, SLC44A3, SLC44A4, SLC45A2, SLC45A3, SLC45A4, SLC47A2, SLC4A1AP, SLC4A7, SLC4A8, SLC52A2, SLC52A3, SLC5A2, SLC5A6, SLC5A8, SLC5A9, SLC60A2, SLC61A1, SLC66A1, SLC66A3, SLC67A2, SLC6A12,
SLC75A1, SLC7A1, SLC7A7, SLC8B1, SLC9A2, SLC9A5, SLC9B2, SLCO2A1, SLCO5A1, SLFNL1, SLIT1, SLIT3, SLTM, SLU7, SLX4, SMAD3, SMAD7, SMARCD3, SMARCE1, SMC1A, SMC6, SMG6, SMIM19, SMN1, SMO,
SMOX, SMPD2, SMPDL3A, SMS, SMUG1, SMURF1, SMYD1, SNAP23, SNAP29, SNPH, SNRNP48, SNRPA1, SNRPC, SNRPD2, SNRPG, SNTA1, SNTB1, SNTB2, SNUPN, SNX11, SNX12, SNX16, SNX18, SNX2, SNX24,
SOCS6, SOD3, SOHLH1, SORBS3, SORD, SOST, SOSTDC1, SOWAHB, SOX13, SOX17, SOX21, SP110, SP6, SP7, SP9, SPAG5, SPAG8, SPART, SPATA13, SPATA17, SPATA18, SPATA20, SPATA2L, SPATA3, SPATA6,
SPCS1, SPHK1, SPICE1, SPINK4, SPINT2, SPIRE2, SPNS1, SPPL2A, SPRED3, SPRY4, SPRYD4, SPSB3, SPTB, SPTLC3, SRBD1, SRGN, SRM, SRP54, SRP68, SRRD, SRRM4, SRSF9, ssc-miR-139-5p, ssc-miR-155-3p, ssc-miR-199b-5p,
ssc-miR-2366, ssc-miR-28-5p, ssc-miR-296-5p, ssc-miR-365-3p, ssc-miR-708-5p, ssc-miR-769-3p, SSPN, SSR4, SSRP1, SSU72, ST18, ST6GALNAC4, STAB1, STAG1, STAMBP, STAMBPL1, STAP2, STARD10, STBD1, STC1, STC2, STEAP1, STK16, STK17B, STK26,
STK32A, STK32C, STK38, STK40, STOM, STOML2, STON2, STRA8, STRADA, STX12, STX3, STYX, SUCLG2, SUGCT, SUGT1, SUMO3, SUN1, SUPT3H, SUPT6H, SUSD3, SUV39H1, SYMPK, SYN3, SYNC, SYNDIG1L,
SYNM, SYNRG, SYPL1, SYPL2, SYT3, SYT9, SYTL5, TAB1, TACC2, TACO1, TADA1, TAF10, TAF11, TAF1A, TAF3, TAF6L, TAF8, TAGLN2, TAMM41, TANC1, TAPBPL, TARBP2, TARDBP, TARS1, TASOR2

Term: prefrontal cortex
The prefrontal cortex is the anterior part of the frontal lobes of the brain, lying in front of the motor and premotor areas.
Identifier: BTO:0002807
Parent terms: part of frontal lobe
